Organism: Caenorhabditis elegans
Source: WormEnrichr library GO Biological Process 2018
Set type: genes annotated to a Gene Ontology biological process

Genes (21):
mod-5, snf-2, F56F4.3, nhx-9, eat-6, flr-1, nkcc-1, snf-11, snf-7, dat-1, exp-1, snf-9, snf-12, snf-6, acd-1, snf-1, B0303.11, snf-10, snf-3, snf-5, asic-1

Gene list: sodium ion transport (GO:0006814)
